# protein insertion into membrane

Organism: Macaca mulatta
Source: Gene Ontology annotations
Aspect: biological process
Evidence codes: IBA biological aspect of ancestor; IEA electronic annotation

The process that results in the incorporation of a protein into a biological membrane. Incorporation in this context means having some part or covalently attached group that is inserted into the the hydrophobic region of one or both bilayers.

Genes annotated directly (6):
- GRIN3B (glutamate ionotropic receptor NMDA type subunit 3B): involved in, IEA
- RTP1 (receptor transporter protein 1): involved in, IBA; IEA
- RTP2 (receptor transporter protein 2): involved in, IBA; IEA
- RTP3 (receptor transporter protein 3): involved in, IBA
- RTP4 (receptor transporter protein 4): involved in, IBA
- RTP5 (receptor transporter protein 5 (putative)): involved in, IBA

Further genes annotated to more specific terms (44):
- A0A5F8A0I8
- BAG6 (BAG cochaperone 6)
- BCS1L (BCS1 homolog, ubiquinol-cytochrome c reductase complex chaperone)
- CAMLG (calcium modulating ligand)
- CCDC47 (coiled-coil domain containing 47)
- COX18 (cytochrome c oxidase assembly factor COX18)
- EMC1 (ER membrane protein complex subunit 1)
- EMC10 (ER membrane protein complex subunit 10)
- EMC2 (ER membrane protein complex subunit 2)
- EMC3 (ER membrane protein complex subunit 3)
- EMC4 (ER membrane protein complex subunit 4)
- EMC6 (ER membrane protein complex subunit 6)
- EMC7 (ER membrane protein complex subunit 7)
- EMC8 (ER membrane protein complex subunit 8)
- EMC9 (ER membrane protein complex subunit 9)
- GET1 (guided entry of tail-anchored proteins factor 1)
- GET3 (guided entry of tail-anchored proteins factor 3, ATPase)
- GET4 (guided entry of tail-anchored proteins factor 4)
- LOC714226 (BOS complex subunit NOMO1)
- LOC717595 (metaxin-1)
- MAIP1 (matrix AAA peptidase interacting protein 1)
- MAL (mal, T cell differentiation protein)
- MAN2B1 (mannosidase alpha class 2B member 1)
- MMGT1 (membrane magnesium transporter 1)
- MOAP1 (modulator of apoptosis 1)
- MTCH1 (mitochondrial carrier 1)
- MTCH2 (mitochondrial carrier 2)
- MTX2 (metaxin 2)
- MTX3 (metaxin 3)
- NCLN (nicalin)
- OXA1L (OXA1L mitochondrial inner membrane protein)
- SAMM50 (SAMM50 sorting and assembly machinery component)
- SEC61A1 (SEC61 translocon subunit alpha 1)
- SGTA (small glutamine rich tetratricopeptide repeat co-chaperone alpha)
- TMCO1 (transmembrane and coiled-coil domains 1)
- TMEM126A (transmembrane protein 126A)
- TMEM147 (transmembrane protein 147)
- TOMM70 (translocase of outer mitochondrial membrane 70)
- TRAM1 (translocation associated membrane protein 1)
- TRAM1L1 (translocation associated membrane protein 1 like 1)
- TRAM2 (translocation associated membrane protein 2)
- UBL4A (ubiquitin like 4A)
- WDR83OS (WD repeat domain 83 opposite strand)
- WNK1 (WNK lysine deficient protein kinase 1)

Identifier: GO:0051205
Synonyms: integral membrane protein localization; integral membrane protein positioning; membrane protein localization; membrane protein positioning; protein-membrane insertion
Parent terms: is a establishment of protein localization to membrane; part of intracellular protein localization; part of membrane organization
Child terms with annotated genes: protein insertion into ER membrane (29); protein insertion into mitochondrial membrane (14); protein insertion into plasma membrane (1)
